regulation of translation at postsynapse
Caenorhabditis elegans, Gene Ontology annotations

Any process that regulates translation occurring at the postsynapse.

Identifier: GO:0140245
Parent terms: is a regulation of translation at synapse
Aspect: biological process
Evidence codes: IBA biological aspect of ancestor

Genes annotated directly (1):
- efk-1 (Eukaryotic elongation factor 2 kinase): involved in, IBA
